TIGD1
Homo sapiens, Harmonizome dataset Pathway Commons Protein-Protein Interactions

tigger transposable element derived 1. The protein encoded by this gene belongs to the tigger subfamily of the pogo superfamily of DNA-mediated transposons in humans. These proteins are related to DNA transposons found in fungi and nematodes, and more distantly to the Tc1 and mariner transposases. They are also very similar to the major mammalian centromere protein B. The exact function of this gene is not known. [provided by RefSeq, Jul 2008] (NCBI Entrez Gene Database, 200765)

Link: http://www.ncbi.nlm.nih.gov/gene/200765
Set type: interacting protein
Association: protein-protein associations from low-throughput or high-throughput protein-protein interaction data
Measurement: association by data aggregation

Genes (3):
ZDHHC17 APP NRF1
